Compound: WAY-332639
Species: Homo sapiens
Database: Probes & Drugs

Targets (7):
- KDM4E (lysine demethylase 4E): biochemical pActivity 5.0
- AMPC: biochemical pActivity 4.8
- LMNA (lamin A/C): biochemical pActivity 5.9
- FTL (ferritin light chain): biochemical pActivity 4.57
- NPSR1 (neuropeptide S receptor 1): biochemical pActivity 4.8
- ALDH1A1 (aldehyde dehydrogenase 1 family member A1): biochemical pActivity 4.55
- HPGD (15-hydroxyprostaglandin dehydrogenase): biochemical pActivity 4.5
